Organism: Homo sapiens
Source: Harmonizome dataset MW Enzyme Metabolite Associations
Set type: metabolite
Association: protein-metabolite associations from low-throughput or high-throughput metabolomics studies
Measurement: association by data aggregation

Genes (14):
- UGT1A10 (UDP glucuronosyltransferase family 1 member A10)
- UGT1A4 (UDP glucuronosyltransferase family 1 member A4)
- UGT1A6 (UDP glucuronosyltransferase family 1 member A6)
- UGT1A7 (UDP glucuronosyltransferase family 1 member A7)
- UGT1A8 (UDP glucuronosyltransferase family 1 member A8)
- UGT1A9 (UDP glucuronosyltransferase family 1 member A9)
- UGT2A1 (UDP glucuronosyltransferase family 2 member A1 complex locus)
- UGT2A2 (UDP glucuronosyltransferase family 2 member A2)
- UGT2B10 (UDP glucuronosyltransferase family 2 member B10)
- UGT2B15 (UDP glucuronosyltransferase family 2 member B15)
- UGT2B17 (UDP glucuronosyltransferase family 2 member B17)
- UGT2B28 (UDP glucuronosyltransferase family 2 member B28)
- UGT2B4 (UDP glucuronosyltransferase family 2 member B4)
- UGT2B7 (UDP glucuronosyltransferase family 2 member B7)

Set: Estrone 3-glucuronide
Link: https://www.kegg.jp/entry/C11133
